nose
Caenorhabditis elegans, WormBase anatomy annotations

The extreme anterior portion of the body.

Identifier: WBbt:0008426
Parent terms: is a body region

Genes expressed here (1):
- tsp-14 (Tetraspanin-14): WBPaper00059222
